PMC3721281 F2
Homo sapiens, Enrichr library PFOCR Pathways 2023

Study: PMC3721281
Set type: genes read from a pathway figure of a published paper
Resource: https://pfocr.wikipathways.org/

Genes (17):
- ALG1 (ALG1 chitobiosyldiphosphodolichol beta-mannosyltransferase)
- ALG10 (ALG10 alpha-1,2-glucosyltransferase)
- ALG10B (ALG10 alpha-1,2-glucosyltransferase B)
- ALG11 (ALG11 alpha-1,2-mannosyltransferase)
- ALG12 (ALG12 alpha-1,6-mannosyltransferase)
- ALG13 (ALG13 UDP-N-acetylglucosaminyltransferase subunit)
- ALG14 (ALG14 UDP-N-acetylglucosaminyltransferase subunit)
- ALG2 (ALG2 alpha-1,3/1,6-mannosyltransferase)
- ALG3 (ALG3 alpha-1,3- mannosyltransferase)
- ALG5 (ALG5 dolichyl-phosphate beta-glucosyltransferase)
- ALG6 (ALG6 alpha-1,3-glucosyltransferase)
- ALG8 (ALG8 alpha-1,3-glucosyltransferase)
- ALG9 (ALG9 alpha-1,2-mannosyltransferase)
- DPM1 (dolichyl-phosphate mannosyltransferase subunit 1, catalytic)
- GPI (glucose-6-phosphate isomerase)
- PIGQ (phosphatidylinositol glycan anchor biosynthesis class Q)
- RFT1 (RFT1 glycolipid translocator homolog)
